UCP3 (Homo sapiens): relations recorded in MSigDB transcription factor motif sets

UCP3 has its expression controlled by MEIS1; SREBF1; TFAP4.